TG(18:1(11Z)/22:1(13Z)/20:4(5Z,8Z,11Z,14Z))
Homo sapiens, Harmonizome dataset HMDB Metabolites of Enzymes

Link: http://www.hmdb.ca/metabolites/HMDB49355
Set type: metabolite
Association: protein-metabolite associations by manual literature curation
Measurement: association by literature curation

Genes (34):
- MTTP (microsomal triglyceride transfer protein)
- LPL (lipoprotein lipase)
- CETP (cholesteryl ester transfer protein)
- APOC3 (apolipoprotein C3)
- P4HB (prolyl 4-hydroxylase subunit beta)
- PNLIPRP1 (pancreatic lipase related protein 1)
- MOGAT1 (monoacylglycerol O-acyltransferase 1)
- SLC27A1 (solute carrier family 27 member 1)
- CPT2 (carnitine palmitoyltransferase 2)
- APOB (apolipoprotein B)
- APOA4 (apolipoprotein A4)
- CES1 (carboxylesterase 1)
- MOGAT2 (monoacylglycerol O-acyltransferase 2)
- PNPLA4 (patatin like domain 4, phospholipase and triacylglycerol lipase)
- LIPF (lipase F, gastric type)
- CD36 (CD36 molecule (CD36 blood group))
- APOA1 (apolipoprotein A1)
- PNLIPRP2 (pancreatic lipase related protein 2 (gene/pseudogene))
- DGAT1 (diacylglycerol O-acyltransferase 1)
- MGLL (monoglyceride lipase)
- APOA5 (apolipoprotein A5)
- PLB1 (phospholipase B1)
- PNPLA3 (patatin like domain 3, 1-acylglycerol-3-phosphate O-acyltransferase)
- CPT1B (carnitine palmitoyltransferase 1B)
- CEL (carboxyl ester lipase)
- PNLIP (pancreatic lipase)
- LIPC (lipase C, hepatic type)
- APOE (apolipoprotein E)
- LIPA (lipase A, lysosomal acid type)
- LIPE (lipase E, hormone sensitive type)
- LIPG (lipase G, endothelial type)
- MOGAT3 (monoacylglycerol O-acyltransferase 3)
- DGAT2 (diacylglycerol O-acyltransferase 2)
- CPT1A (carnitine palmitoyltransferase 1A)
